KEGG_FATTY_ACID_METABOLISM
Homo sapiens, MSigDB 2026.2.Hs, KEGG legacy pathways

Fatty acid metabolism

Exact source: hsa00071

Members (42):
- ACAA1 (acetyl-CoA acyltransferase 1)
- ACAA2 (acetyl-CoA acyltransferase 2)
- ACADL (acyl-CoA dehydrogenase long chain)
- ACADM (acyl-CoA dehydrogenase medium chain)
- ACADS (acyl-CoA dehydrogenase short chain)
- ACADSB (acyl-CoA dehydrogenase short/branched chain)
- ACADVL (acyl-CoA dehydrogenase very long chain)
- ACAT1 (acetyl-CoA acetyltransferase 1)
- ACAT2 (acetyl-CoA acetyltransferase 2)
- ACOX1 (acyl-CoA oxidase 1)
- ACOX3 (acyl-CoA oxidase 3, pristanoyl)
- ACSL1 (acyl-CoA synthetase long chain family member 1)
- ACSL3 (acyl-CoA synthetase long chain family member 3)
- ACSL4 (acyl-CoA synthetase long chain family member 4)
- ACSL5 (acyl-CoA synthetase long chain family member 5)
- ACSL6 (acyl-CoA synthetase long chain family member 6)
- ADH1A (alcohol dehydrogenase 1A (class I), alpha polypeptide)
- ADH1B (alcohol dehydrogenase 1B (class I), beta polypeptide)
- ADH1C (alcohol dehydrogenase 1C (class I), gamma polypeptide)
- ADH4 (alcohol dehydrogenase 4 (class II), pi polypeptide)
- ADH5 (alcohol dehydrogenase 5 (class III), chi polypeptide)
- ADH6 (alcohol dehydrogenase 6 (class V))
- ADH7 (alcohol dehydrogenase 7 (class IV), mu or sigma polypeptide)
- ALDH1B1 (aldehyde dehydrogenase 1 family member B1)
- ALDH2 (aldehyde dehydrogenase 2 family member)
- ALDH3A2 (aldehyde dehydrogenase 3 family member A2)
- ALDH7A1 (aldehyde dehydrogenase 7 family member A1)
- ALDH9A1 (aldehyde dehydrogenase 9 family member A1)
- CPT1A (carnitine palmitoyltransferase 1A)
- CPT1B (carnitine palmitoyltransferase 1B)
- CPT1C (carnitine palmitoyltransferase 1C)
- CPT2 (carnitine palmitoyltransferase 2)
- CYP4A11 (cytochrome P450 family 4 subfamily A member 11)
- CYP4A22 (cytochrome P450 family 4 subfamily A member 22)
- ECHS1 (enoyl-CoA hydratase, short chain 1)
- ECI1 (enoyl-CoA delta isomerase 1)
- ECI2 (enoyl-CoA delta isomerase 2)
- EHHADH (enoyl-CoA hydratase and 3-hydroxyacyl CoA dehydrogenase)
- GCDH (glutaryl-CoA dehydrogenase)
- HADH (hydroxyacyl-CoA dehydrogenase)
- HADHA (hydroxyacyl-CoA dehydrogenase trifunctional multienzyme complex subunit alpha)
- HADHB (hydroxyacyl-CoA dehydrogenase trifunctional multienzyme complex subunit beta)
